Organism: Drosophila melanogaster
Source: Gene Ontology annotations
Aspect: biological process
Evidence codes: IMP mutant phenotype

Genes annotated directly (1):
- Msh6 (Msh6): involved in, IMP PMID:17339220

Further genes annotated to more specific terms (1):
Xpc

GO term: meiotic mismatch repair
A system for the identification and correction of base-base mismatches, small insertion-deletion loops, and regions of heterology that are present in duplex DNA formed with strands from two recombining molecules. Correction of the mismatch can result in non-Mendelian segregation of alleles following meiosis.
Identifier: GO:0000710
Parent terms: is a mismatch repair; is a meiosis I cell cycle process
Child terms with annotated genes: meiotic mismatch repair involved in reciprocal meiotic recombination (1)
